# protein/peptide modification: decreased (hydrogen peroxide)

Organism: Saccharomyces cerevisiae S288C
Source: Saccharomyces Genome Database phenotype annotations

Genes whose perturbation gives this phenotype (3):
- SML1 (ribonucleotide reductase inhibiting protein SML1): overexpression, classical genetics, reduction in the S/T phosphorylation of Rev1p in oxidatively stressed cells PMID:32005731
- HCM1 (Hcm1p): overexpression, classical genetics, decreased protein carbonylation, an indicator of an altered oxidative stress response PMID:20847055
- ICT1 (lysophosphatidic acid acyltransferase ICT1): null, classical genetics, decrease in the oxidative stress-induced phosphorylation of cell wall integrity MAP kinase Slt2p rel PMID:35094287

Parent terms: is a protein/peptide modification: decreased
